CDK15
Homo sapiens, Harmonizome dataset Pathway Commons Protein-Protein Interactions

cyclin-dependent kinase 15.  (NCBI Entrez Gene Database, 65061)

Link: http://www.ncbi.nlm.nih.gov/gene/65061
Set type: interacting protein
Association: protein-protein associations from low-throughput or high-throughput protein-protein interaction data
Measurement: association by data aggregation

Genes (27):
RBM14 ATAD3B COXFA4 TRAP1 ROCK1 FKBP5 JUP CDK2 HEXIM1 MLLT3 MLLT1 HEXIM2 CDK12 AFF3 NOP58 AFF1 LARP7 HSP90AA1 HSP90AB1 AIP CCNT1 AFF4 CCNT2 CDK9 FGFR4
MEPCE CDC37
